microRNA set: parturition (GO:0007567)
Species: Rattus norvegicus
Database: miEAA, GO Annotations indirect mature

microRNAs (6):
rno-miR-29b-3p, rno-miR-338-3p, rno-miR-132-3p, rno-miR-125a-5p, rno-miR-290, rno-miR-664-3p
